Organism: Caenorhabditis elegans
Source: Alliance of Genome Resources disease annotations
Evidence codes: IEA electronic annotation

Associated genes (1):
- eya-1 (Protein phosphatase eya-1): implicated via orthology, IEA based on EYA4 (Hsa)

Disease: autosomal dominant nonsyndromic deafness 10
An autosomal dominant nonsyndromic deafness that is characterized by postlingual onset in the third or forth decade of life with a flat or gently downsloping audioprofiles and has material basis in mutation in the EYA4 gene on chromosome 6q23.
Identifier: DOID:0110542
Synonyms: autosomal dominant deafness 10; AUTOSOMAL DOMINANT NONSYNDROMIC HEARING LOSS 10; DFNA10
Parent terms: is a autosomal dominant nonsyndromic deafness
